# drug allergy

Organism: Xenopus tropicalis
Source: Alliance of Genome Resources disease annotations
Evidence codes: IEA electronic annotation

An allergic disease that is triggered by a drug.

Associated genes (11):
- hspa1l (heat shock protein family A (Hsp70) member 1 like): implicated via orthology, IEA based on HSPA1L (Hsa)
- LOC105946938 (interleukin-1 beta-like): implicated via orthology, IEA based on IL1B (Hsa)
- LOC100490385 (glutathione S-transferase P 1): implicated via orthology, IEA based on GSTP1 (Hsa)
- kdr (kinase insert domain receptor): implicated via orthology, IEA based on KDR (Hsa)
- gstm1 (glutathione S-transferase mu 1): implicated via orthology, IEA based on GSTM1 (Hsa)
- LOC101730710 (glutathione S-transferase P 1): implicated via orthology, IEA based on GSTP1 (Hsa)
- gstt1 (glutathione S-transferase theta 1): implicated via orthology, IEA based on GSTT1 (Hsa)
- hsp70 (heat shock 70kDa protein): implicated via orthology, IEA based on HSPA1L (Hsa)
- mhc2-daa (major histocompatibility complex, class II, DA alpha): implicated via orthology, IEA based on HLA-DQA1 (Hsa)
- hspa1b (heat shock protein family A (Hsp70) member 1B): implicated via orthology, IEA based on HSPA1L (Hsa)
- il1b (interleukin 1 beta): implicated via orthology, IEA based on IL1B (Hsa)

Further genes annotated to more specific terms (67):
- tap2 (transporter 2, ATP-binding cassette, sub-family B (MDR/TAP))
- mhc1-uba7.6 (major histocompatibility complex, class 1, UB alpha chain, subfamily 7, member 6)
- ltc4s.2 (leukotriene C4 synthase, gene 2)
- mhc1-uda (major histocompatibility complex, class 1, UD alpha chain)
- ccr2 (chemokine (C-C motif) receptor 2)
- mhc1-uba13.4 (major histocompatibility complex, class 1, UB alpha chain, subfamily 13, member 4)
- tnf (tumor necrosis factor)
- mhc1-uba7.3 (major histocompatibility complex, class 1, UB alpha chain, subfamily 7, member 3)
- nfkbiz (NFKB inhibitor zeta)
- mhc1-uba13.2 (major histocompatibility complex, class 1, UB alpha chain, subfamily 13, member 2)
- mhc1-uba13.5 (major histocompatibility complex, class 1, UB alpha chain, subfamily 13, member 5)
- mhc2-dab (major histocompatibility complex, class II, DA beta)
- c3 (complement C3)
- vdr (vitamin D receptor)
- mhc1-uca (major histocompatibility complex, class 1, UC alpha chain)
- mhc1-uba7.5 (major histocompatibility complex, class 1, UB alpha chain, subfamily 7, member 5)
- ltc4s (leukotriene C4 synthase, gene 1)
- LOC100491968 (complement C3)
- clu (clusterin)
- azgp1 (provisional) (alpha-2-glycoprotein 1, zinc-binding (provisional))
- ptgdr (prostaglandin D2 receptor (DP))
- mhc1-uba16 (major histocompatibility complex, class 1, UB alpha chain, subfamily 16, member 1)
- ptger4 (prostaglandin E receptor 4)
- ptger2 (prostaglandin E receptor 2)
- fancc (FA complementation group C)
- mhc1-uaa (major histocompatibility complex, class I, UA alpha chain)
- mhc1-uba5 (major histocompatibility complex, class 1, UB alpha chain, subfamily 5)
- nos2 (nitric oxide synthase 2)
- alox5 (arachidonate 5-lipoxygenase)
- mhc1-uba4 (major histocompatibility complex, class 1, UB alpha chain, subfamily 4)
- LOC100492134 (complement C3)
- LOC101734387 (major histocompatibility complex class I-related gene protein-like)
- mhc1-uba15 (major histocompatibility complex, class 1, UB alpha chain, subfamily 15)
- LOC100497914 (complement C3)
- mhc1-uba12 (major histocompatibility complex, class 1, UB alpha chain, subfamily 12)
- cfb (complement factor B)
- tbxa2r (thromboxane A2 receptor)
- mhc1-uba13.3 (major histocompatibility complex, class 1, UB alpha chain, subfamily 13, member 3)
- LOC116406716 (transporter 2, ATP binding cassette subfamily B member)
- cysltr1 (cysteinyl leukotriene receptor 1)
- mhc1-uba2.2 (major histocompatibility complex, class 1, UB alpha chain, subfamily 2, member 2)
- mhc1-uba16.2 (major histocompatibility complex, class 1, UB alpha chain, subfamily 16 member 2)
- ptgfr (prostaglandin F receptor (FP))
- mhc1-uba7.2 (major histocompatibility complex, class 1, UB alpha chain, subfamily 7, member 2)
- nudt15 (nudix hydrolase 15)
- mhc1-uba1.2 (major histocompatibility complex, class 1, UB alpha chain, subfamily 1, member 2)
- mhc1-uba16.4 (major histocompatibility complex, class 1, UB alpha chain, subfamily 16, member 4)
- LOC100494615 (ovomucoid)
- cacng6 (calcium channel, voltage-dependent, gamma subunit 6)
- LOC108646250 (complement C3)
- ptger3 (prostaglandin E receptor 3)
- mhc1-uba7.4 (major histocompatibility complex, class 1, UB alpha chain, subfamily 7, member 4)
- mhc1-uba13 (major histocompatibility complex, class 1, UB alpha chain, subfamily 13, member 1)
- mhc1-uba2 (major histocompatibility complex, class 1, UB alpha chain, subfamily 2, member 1)
- LOC100497762 (complement C3)
- ptgs2 (prostaglandin-endoperoxide synthase 2)
- mhc1-uba16.3 (major histocompatibility complex, class 1, UB alpha chain, subfamily 16, member 3)
- mhc1-uba6 (major histocompatibility complex, class 1, UB alpha chain, subfamily 6, member 1)
- LOC100492966 (A.superbus venom factor 1)
- LOC100490728 (major histocompatibility complex class I-related gene protein-like)
- tbx21 (T-box 21)
- tpmt (thiopurine S-methyltransferase)
- mhc1-uba14 (major histocompatibility complex, class 1, UB alpha chain, subfamily 14)
- mr1l (major histocompatibility complex, class I-related like)
- ptgir (prostaglandin I2 receptor)
- LOC101734099 (complement C3)
- lta (lymphotoxin alpha)

Identifier: DOID:0060500
Synonyms: Drug Allergies; Drug Hypersensitivities; Drug Hypersensitivity
Parent terms: is a allergic disease; is a Drug-Related Side Effects and Adverse Reactions
Child terms with annotated genes: aspirin allergy (2); poor metabolism of thiopurines (2); aspirin-induced respiratory disease (25); Drug Eruptions (46)
